Organism: Homo sapiens
Source: DGIdb

Targets (10):
- DDR2 (discoidin domain receptor tyrosine kinase 2): inhibitor; GuideToPharmacology
- RIPK1 (receptor interacting serine/threonine kinase 1): inhibitor; GuideToPharmacology
- EPHA8 (EPH receptor A8): inhibitor; GuideToPharmacology
- EPHB2 (EPH receptor B2): inhibitor; GuideToPharmacology
- MAP4K3 (mitogen-activated protein kinase kinase kinase kinase 3): inhibitor; GuideToPharmacology
- EPHA5 (EPH receptor A5): inhibitor; GuideToPharmacology
- RAF1 (Raf-1 proto-oncogene, serine/threonine kinase): inhibitor; GuideToPharmacology
- RIPK3 (receptor interacting serine/threonine kinase 3): inhibitor; GuideToPharmacology
- FGR (FGR proto-oncogene, Src family tyrosine kinase): inhibitor; GuideToPharmacology
- MET (MET proto-oncogene, receptor tyrosine kinase): inhibitor; GuideToPharmacology

Compound: RIPK3 INHIBITOR 18
